Organism: Schizosaccharomyces pombe
Source: PomBase single-locus phenotype annotations

Genes whose perturbation gives this phenotype (2):
- hos2 (class 1 histone deacetylase Hos2): hos2delta (deletion, microscopy) PMID:22559741
- rng2 (IQ motif containing GTPase activating protein): rng2-pdeltaIQ (partial_amino_acid_deletion, Not assayed or wild type, cell growth assay) PMID:23615450

Phenotype: normal septation initiation network signaling
A cellular process phenotype observed in the vegetative growth phase of the life cycle in which septation initiation network signaling is normal (i.e. indistinguishable from wild type). SIN signaling is mediated by the small GTPase Ras, and results in the initiation of contraction of the contractile ring at the beginning of cytokinesis and cell division by septum formation.
Identifier: FYPO:0007134
Synonyms: normal septation initiation network signaling during vegetative growth; normal septation initiation network signalling; normal septation initiation signaling; normal SIN signaling; normal SIN signalling
Parent terms: is a normal cellular process during vegetative growth
